Phenotype: increased fibrohistocytoma incidence
Species: Mus musculus
Database: Mouse Genome Informatics, Mammalian Phenotype annotations of single-gene genotypes
Description: greater than the expected number of slowly growing skin nodules derived from cellular fibrous tissue occurring in a specific population in a given time period; these often surround capillaries
Identifier: MP:0002037
Parent terms: is a increased fibroma incidence; is a increased skin tumor incidence

Genes whose perturbation gives this phenotype (1):
- Cdkn2a (cyclin dependent kinase inhibitor 2A): Cdkn2a<tm1Cjs>/Cdkn2a<tm1Cjs> PMID:9393858
